Organism: Aspergillus nidulans FGSC A4
Source: Gene Ontology annotations
Aspect: biological process
Evidence codes: IEA electronic annotation

Genes annotated directly (1):
- ANIA_04443 (5-methyltetrahydropteroyltriglutamate-homocysteine S-methyltransferase): involved in, IEA

GO term: L-methionine salvage
Any process that generates L-methionine from derivatives of it, without de novo synthesis.
Identifier: GO:0071267
Parent terms: is a amino acid salvage; is a L-methionine biosynthetic process
